Gene set: Community Acquired Pneumonia
Species: Homo sapiens
Database: Harmonizome dataset DisGeNET Gene-Disease Associations
Link: https://www.disgenet.org/browser/0/1/0/C0694549
Set type: disease
Association: gene-disease associations curated from genetic association studies
Measurement: genetic association by data aggregation from genome-wide association and other genetic association studies

Genes (72):
- A2M (alpha-2-macroglobulin)
- ACE (angiotensin I converting enzyme)
- ADM (adrenomedullin)
- AGTR1 (angiotensin II receptor type 1)
- ALB (albumin)
- AMBP (alpha-1-microglobulin/bikunin precursor)
- ANGPT2 (angiopoietin 2)
- ARHGEF5 (Rho guanine nucleotide exchange factor 5)
- AVP (arginine vasopressin)
- BAG1 (BAG cochaperone 1)
- BECN1 (beclin 1)
- BHLHE40 (basic helix-loop-helix family member e40)
- BRD4 (bromodomain containing 4)
- CAMP (cathelicidin antimicrobial peptide)
- CAP1 (cyclase associated actin cytoskeleton regulatory protein 1)
- CCL18 (C-C motif chemokine ligand 18)
- CFTR (CF transmembrane conductance regulator)
- CHI3L1 (chitinase 3 like 1)
- COL4A5 (collagen type IV alpha 5 chain)
- CRP (C-reactive protein)
- CXCL8 (C-X-C motif chemokine ligand 8)
- DDX3X (DEAD-box helicase 3 X-linked)
- FCGR2A (Fc gamma receptor IIa)
- FCN2 (ficolin 2)
- FGF21 (fibroblast growth factor 21)
- GRN (granulin precursor)
- HACD1 (3-hydroxyacyl-CoA dehydratase 1)
- HAVCR1 (hepatitis A virus cellular receptor 1)
- HMGB1 (high mobility group box 1)
- HSPA1A (heat shock protein family A (Hsp70) member 1A)
- HSPA1B (heat shock protein family A (Hsp70) member 1B)
- HSPA2 (heat shock protein family A (Hsp70) member 2)
- IL10 (interleukin 10)
- IL13 (interleukin 13)
- IL1B (interleukin 1 beta)
- IL1RN (interleukin 1 receptor antagonist)
- IL4 (interleukin 4)
- IL6 (interleukin 6)
- IRF5 (interferon regulatory factor 5)
- LNPEP (leucyl and cystinyl aminopeptidase)
- LTA (lymphotoxin alpha)
- MBL2 (mannose binding lectin 2)
- MCL1 (MCL1 apoptosis regulator, BCL2 family member)
- MEFV (MEFV innate immunity regulator, pyrin)
- MIF (macrophage migration inhibitory factor)
- MMP9 (matrix metallopeptidase 9)
- MRC1 (mannose receptor C-type 1)
- MUC1 (mucin 1, cell surface associated)
- MYLK (myosin light chain kinase)
- NLRP3 (NLR family pyrin domain containing 3)
- PTX3 (pentraxin 3)
- RARB (retinoic acid receptor beta)
- RASA1 (RAS p21 protein activator 1)
- RGS6 (regulator of G protein signaling 6)
- RTN3 (reticulon 3)
- SAFB (scaffold attachment factor B)
- SDC4 (syndecan 4)
- SERPINB6 (serpin family B member 6)
- SERPINE1 (serpin family E member 1)
- SFTPB (surfactant protein B)
- SFTPD (surfactant protein D)
- SLC2A10 (solute carrier family 2 member 10)
- SLC9A6 (solute carrier family 9 member A6)
- SMPD1 (sphingomyelin phosphodiesterase 1)
- SORBS1 (sorbin and SH3 domain containing 1)
- TIMELESS (timeless circadian regulator)
- TIMP1 (TIMP metallopeptidase inhibitor 1)
- TLR4 (toll like receptor 4)
- TLR9 (toll like receptor 9)
- TNC (tenascin C)
- TNF (tumor necrosis factor)
- VDR (vitamin D receptor)
